SP1 (Sp1 transcription factor) (part 2 of 2)
Homo sapiens, RegNetwork

Targets, continued:
SDC4, PJA2, MTRNR2L2, CENPQ, CYP7B1, STARD4-AS1, FOXC1, PSME2, GMNN, MYH7B, SPHK1, CNOT1, SELENOI, ZNF175, ATF4, SGPP2, H2AC7, RAB39A, HGS, TIMM44, MICB, CASKIN2, KRT222, TBCD, KRT1,
IGFBP1, IL13, LNCOC1, CDK19, MRPL2, WASF1, BNIP3L, TRIP4, PPIL2, HHLA1, F11R, SLC40A1, DUSP5, ALPI, SHARPIN, PEPD, NOL4L, SLC9A2, FAM86C2P, SERPINE1, SYNGR4, HPCAL1, KLF12, MMRN1, CRLS1,
EGLN3, DDAH2, DDTL, ZDHHC6, RAB8A, NR6A1, RCC2, MIR4638, SLC25A44, ATP2A3, AVPI1, HGH1, KMT2C, CDIPTOSP, H2AC14, HFE, TMEM208, MCM3AP-AS1, FAM221B, SDF2L1, GATA3, DNAAF8, RUFY1, LAPTM4A, NSD2,
RAD54L, SF3B4, COA4, ATP2B2, CAPS, NDST2, USPL1, ETS2, PYGL, NMU, RAB25, OSCP1, DHODH, TRAPPC14, AP3D1, NFKBIZ, SNORA67, HNRNPA0, DEPDC5, FLYWCH1, RAB4B-EGLN2, PLEC, DACT3, SNORA84, GRB7,
FGFR1, YBX1, GABBR1, CYP4F12, ZCWPW1, PARD6B, FARP1, EGLN2, MED19, SMARCD1, CBFA2T3, CYP3A4, MOB1B, HNMT, MIR3180-5, WDR59, YIF1A, ASPHD1, SGPL1, UBXN8, CYTH2, ZNF841, ZBTB47, FZD10, BLOC1S1-RDH5,
OFD1, DRD1, KHSRP, CA11, HMGCR, RUMY2, KRT14, DPP3, PPP2R5C, MAP3K12, H2BC10, GTF2I, GMPS, SPAST, TMEM126B, RINT1, STAT5B, ZNF496, TSKS, ARPC4, SCAMP1, ZFAND2A, MIR4749, ADD2, SERF1A,
UNC45B, SLC5A1, RBM39, DAPK3, ZBTB3, FSTL5, TMEM256, H4C16, CYP26A1, LRIG2, ANKRD44, C19orf48P, MAPK1IP1L, BCL9L, TP53BP2, LOC100129917, FOXC2, MIR320B1, TIMM50, NUDT16, USP5, MICAL1, ZNF460, SLC20A1, PPP2R3A,
AMACR, HTRA1, TOMM40L, DCXR, DNMT3B, GPR158, SUZ12P1, PLEK, RRAGC, DERL3, HSDL2, EPS15L1, AJUBA, MAP3K8, COL2A1, MUC2, H2AC15, SMAD4, CNOT8, DYNC1I1, SH2D3C, PLD6, ERP29, NUCLEOLIN, MYD88,
SYPL1, GDF5, ESRP2, PIK3CG, ZFYVE16, ZGRF1, NBR1, ZNF326, PRRG3, N4BP3, MIR647, LIN7B, LTF, PRDM7, SPAG4, DCAF7, MIR17, MAGEB1, SAMD10, CDKN2B, NEFM, PAAF1, PYY, ALDH1A2, TUBB,
OSGIN1, TSGA10, HOXA4, ASF1A, PFKFB4, SHKBP1, FARSB, POC1B, PITRM1, RRBP1, JPT1, KRTDAP, EEF1E1-BLOC1S5, RPL36, H4C14, CHMP5, MAP3K21, ACTB, POLD4, MIRLET7E, TAOK3, MIR4711, WASF3, C5orf22, PLEKHH3,
E2F6, AAMDC, SLC29A1, SNORA3A, MIR2110, TEN1, HOOK2, C4B, CFTR, LIN52, HDGFL2, TXNDC11, FGF17, APAF1, NAPSA, YARS1, SHOX, MBIP, ABCD4, CYP3A7, EIF5A, SIK1, MIER1, APEX1, H2BC6,
ELMO2, DLEU7, MIR19B1, HIRA, GDA, PALLD, WDR91, CMBL, HNRNPUL2, TRIM41, C1QBP, NIT2, CLIC4, ERC1, CAVIN1, LORICRIN, H2AC8, DPEP1, DEPP1, KCNB1, LUC7L3, DCLRE1B, EVX1, NEDD8, BHLHE40,
IL1B, H4C4, WDR89, ITGB3, PERP, CTSL, FLAD1, LIPG, H4C9, H3C7, NFATC3, GMPR2, SEPHS1, BAG1, SKIC8, PHB2, AIFM1, MTCH1, APOL4, ABCB8, TPRG1L, RBBP7, BSG, TBL1X, SNORD44,
TRIP12, HAAO, SIGMAR1, PIH1D1, MSTO2P, PKD1, TRAF7, FBXO34, SPAG1, MBD6, PDPK1, STK11IP, PGK1, SEC14L5, GSN, ETV6, ITGB7, ADAMTS3, NCF1, ABCC6, TFF1, INKA2, JUN-DT, ERBB3, EIF2AK3,
JAKMIP2, H2BC11, PLOD3, IVNS1ABP, NUBP2, MRPL20-AS1, ERCC5, CD1D, MACROD1, APOA1, FRG1BP, CCNL2, TINAGL1, FKBPL, PTBP1, LMCD1-AS1, ANKMY2, ITGAX, MUS81, MAGED1, VTN, CNOT12, OVOL2, EEIG2, METTL9,
PTRH1, PATZ1, PSMA3-AS1, EXOC6B, DLK2, MIR642A, DYRK1B, BAG2, STAG3L3, GALE, NDC1, CTAG2, CLSPN, RSRC2, LOC652276, RBM48, LAMA5, PARTICL, GPATCH2L, PHLDA2, BCAR1, ZBTB4, MAP9, NF1, ST6GALNAC2,
BAIAP2, ZBTB25, APOA2, FBRSL1, TARS1, H3C3, MRPS14, MIR4514, CKS1B, RAD51B, MIR3667HG, ALOX12-AS1, TOP3B, SMAP2, CBFA2T2, NIBAN3, LPL, MLX, TSC1, CCK, ZNF408, ITSN1, BLM, NRDC, HOXB7,
ZNF277, KRI1, C11orf91, TRAFD1, WBP1L, PLAU, NECTIN3, NT5E, DNM2, ALDH7A1, SNORD38B, CDK4, TUFT1, STARD7, KRT6A, DHCR7, RTF1, HNRNPR, ITGA5, SLITRK4, SNORA57, PANTR1, TAPBP, ZNF670, CERK,
WNK1, KCND2, TNFRSF8, NDUFV1, RPUSD3, HBS1L, AMBRA1, IRX1, AIF1, CRMP1, ARL5B, RTN3, SLC16A14, RTBDN, KCTD5, TMEM53, TMBIM1, USF2, NAIF1, STAG3, IFI27, CALML3, GMEB1, MVB12B, ZRANB3,
SCT, PGC, LAMB2, MSH3, CLDN3, EMID1, ATXN7L3, HLA-DQA2, TPCN1, SEL1L2, SSUH2, ACAP3, SKP1, RBM14-RBM4, NCDN, CAMSAP3, GLP1R, TRIM62, PDGFB, MIR4664, CALR, DYRK2, H3C15, PCSK6, ZFP36,
NOL6, DVL3, MIR4736, SYNCRIP, SQLE, ZNF398, UBE2B, PTPRE, ATF6B, MVK, RHD, TF, POLR1G, PRMT1, RECK, RARG, LDB1, TNS4, AKAP8L, NUB1, OPRM1, FBXL4, PCK2, CALU, MIR608,
CENPA, ISCA2, KISS1, AGAP2-AS1, PIP5KL1, TYMS, KLHDC10, MSANTD2, LARGE1, SYNJ1, MMP14, TCF25, UNC119, F7, CCDC28B, YDJC, AFMID, CYBA, NRAV, ASPN, GUCA1B, DDB2, FBXW5, IREB2, PPP1R12A,
COL11A1, APC2, NT5C3A, DENND4A, LINC02908, CHEK2, EEF1E1, SKP2, SEPTIN9, FYN, PUS1, GABPB1-IT1, ERF, IL12B, LSM14B, SMIM7, PGM2, TNRC6B, ODF2, KAT7, BAZ1B, LDHC, MIR762, OGT, PSEN1,
PTH1R, SLC25A23, RTN4RL1, DUSP23, GTPBP2, ZMPSTE24, NXT1, ST8SIA2, SPDYC, FRS3, IRS2, SERPINB3, BZW1, HBM, KRT5, HABP4, CA2, UCP2, GLCE, ANKRD24, ID3, MDC1, WWP1, ZNF92, ZNF430,
VGF, SETD5, HLTF-AS1, ORMDL3, DMKN, CUL4A, CCNT2-AS1, BLOC1S3, EHMT1, SNAI3-AS1, CDH3, LINGO1, CXCL5, MED13L, CEACAM21, TTR, KANSL1L, SPDL1, HSPE1, SURF6, KIF3B, CRNDE, SREBF2, ZNF319, GPR3,
NFKB2, LINC00881, CBLN1, H2AX, DHFR, MBD5, ARRDC1-AS1, ZNF789, PRSS50, AKT1, CRCP, KIF16B, PUS10, FKBP7, GAS5, MPZL1, CHRNB1, SCAF8, LOX, HCN2, MIR22, AZGP1, H3C1, SLC4A7, DPP8,
LMAN2L, MAPK3, GALNS, PTP4A1, SF3A1, RSPH1, TLCD2, PDK2, MAPKAPK3, CBX5, CENPU, DPY19L1, TMEM253, SLC2A1-DT, SPP1, PTOV1, EPB41, BST1, AMER1, DPH1, IQGAP1, ZNF143, NUDCD2, CHM, C4A,
USP20, RUMY4, HMG20B, ZNF48, SNX30, INHBE, GM2A, ILK, PTK6, ZBTB35, ARRDC3, MST1P2, CCDC9, MECP2, ZSCAN31, RPL18, CFAP53, ROCK2, FBLN1, ANG, ATP1A1, LSS, DCAF1, PTGIR, ZNF490,
JPH3, SEMA5A, PAGE1, ELF2, PRM1, CARNMT1, RNASET2, GIPC1, MCTS1, OAZ2, PCBP4, TMEM60, TMEM51, PSENEN, RHBDD3, NEXMIF, PLEKHA8, PRKRIP1, XG, POLB, NBN, HRH3, SACK1E, DPF1, EXOC3L4,
HOMER1, UNG, TM7SF2, IRF2, BACC1, MEF2C, DENR, HMOX2, FES, SLC1A4, ASGR2, HDAC3, CTTNBP2NL, IL12RB1, SNORD47, TIPE1, HERC3, TMEM52, GK, UBTF, LRPPRC, VAT1L, TIGD3, PI4KB, YRDC,
FIS1, NCOA3, QKI, RASGRF1, DHH, HIVEP3, STK35, DEDD, EIF1AD, MIR2861, KDM5B, PLXNB1, GPR39, TSLIG1, RB1, PODNL1, POMGNT1, STAT5A, NXPH3, LOC100505622, RTKN, H2AC13, HNF4A, AHSA2P, ASH2L,
OBSL1, LAMTOR3, LRRC3, FOXM1, PHF23, ZNF8, SNORA29, EMC9, CASP14, H3-3A, ZNF574, PLAGL1, CBX8, PROSER2-AS1, STARD3, ARRB2, DET1, MIR3605, LRRK1, UGGT1, GID4, PHLPP1, HOXA7, QRICH1, CYP20A1,
SNORD76, RPN2, MUC5AC, CBARP, MAGEA2B, PURA, GYS1, AIP, BCAS1, CDYL, PSMA3, CLTB, ILRUN, PDIA4, HM13-AS1, MZT2B, TMEM167B, SCTR, MGA, HOXA13, EBI3, UNC13D, HOMEZ, RASAL2, VIRMA,
IGFL1, H2AJ, C1orf116, TINF2, RASSF1, CSKMT, SLC38A12, KLF2, MIR4761, ADSS2, LAMP3, RAP2B, MGC15885, ZMYM2, CAPZB, FGFRL1, TLR10, GFM2, UGDH, HAS3, RUBCNL, ZNF692, SNX15, USF3, HSPE1-MOB4,
F2RL3, MB21D2, ADA2, STK4, SHOX2, EGR1, HERPUD2, TNFRSF10B, GNB1, IRAG2, ZNF513, UBE2C, DDX19B, CCNA1, WASHC4, VEGFB, MIR126, TIMP1, ZNF441, MIR125A, PLXNB2, EEF2KMT, RBM14, LUZP1, FIGN,
RETN, PALS2, MEMO1, NRDE2, SPAG5, HIF1A, STK17A, FUT3, LCMT1, DENND2D, NUTM2A-AS1, PRICKLE3, PDRG1, IL7R, CLLU1, EPHX2, TSEN34, ATPAF2, FMOD, TLE6, MIR200C, IFT52, AXL, TMCO6, SRR,
RND2, CHTF8, PTH, HACL2, GPR87, H2BC9, ITPRIP, RMDN3, PDE5A, TLCD3B, SULT2A1, GAGE1, PROM2, CCDC126, CCL27, CAV2, TCIRG1, VCX, TROAP, ABHD11, MIR4658, EIF4E3, NNT, MSRB1, THBS1,
STRA6, CAMKK2, BCL2L2-PABPN1, DENND4B, PSMG2, CCT6A, SSH1, UBAC1, NUDT1, TLE1, RBP1, LBX2-AS1, KRT6C, DFFA, SMYD5, MUC17, HMMR, DDX5, GALNT18, EHMT2, TEX15, CCDC61, MBTD1, SSBP2, DYNLL2,
ABCG1, RIPOR3, SHISA8, ZCCHC4, PROS1, COPS3, NFIL3, INTS6, WTAP, ZFAND5, SCLY, WDR37, RTN4IP1, TOP2A, SKI, MMP15, C9orf78, CIB2, MIEN1, ZNF526, HGF, KCNA5, LOC145783, CCT6A2P, RASGRP3,
FAM3A, ADA, SDCBP, MPND, CSPG5, GAGE2D, DNAJB14, ALKBH6, FZD2, BBS12, NR0B2, ASPNAT, MAT2A, PALD1, AHCYL2, ABHD2, ARID5A, POLR2B, INSR, MNMIP1, CSF2, NR3C2, SPIDR, PGAP3, ZDHHC13,
SCAND2P, RUFY3, SEMA4B, FRS2, VAMP1, ST14, NOTCH3, GALNT4, F10, CHD2, BCAM, RUMY1, SPECC1, CIRBP, CITED4, RNF114, DOK7, SLC39A8, ME1, TTYH3, ATP7B, GPR137C, CSTB, SLC25A42, LCP1,
HERPUD1, YES1, USP27X-DT, KCNC3, ZNG1C, CDC26, KIF1C, LRRC27, TXNDC16, FGL1, CHRNA6, LTBR, LOC541473, E2F2, PRKCG, CA5A, NHP2, IFT80, PHF1, PHGDH, BDKRB1, ABCC3, SARNP, LDHA, CD74,
SNORD38A, SH2D3A, KIF2A, WDR12, HMOX1, MTURN, SASH3, TRIM35, TWF1, ZNF627, NPNT, ZNF524, GTF2IRD2, FGF21, TMEM198B, DNAJB1, FAM86B1, DNPEP, PCNP, FKBP14, RFX2, KPNA3, CHRNA5, RYR1, TMCC2,
NRAS, PDGFC, CHCHD7, BLVRB, AGT, ALOX15B, ISG20L2, COX4I1, RASD2, VWDE, TBCC, SMARCD2, BAZ2B, PILRB, CDC5L, PRKCE, NXF3, PLAT, IL21R, SLC5A3, RASSF5, TIMM17A, SORT1, CD33, POR,
KLF4, GUCA2A, SLC27A1, SLC39A6, H4C12, CRADD, KIAA0930, LAMC2, TBX4, FANCF, TOMM6, CIRBP-AS1, PRKDC, CHAC1, ANO8, EIF3L, CDK1, ROGDI, UBP1, ACO1, TADA2B, H3C4, POU5F1, DGCR8, EPOR,
AKT1S1, EMX1, CD83, POLD1, POLR1E, PPP5D1P, CSAG1, PTGIS, ATP1A3, RPS6KA4, PAK3, TUBB4B, COL4A1, DBN1, ZC2HC1A, DNAJC9-AS1, CDC25A, SLC46A1, DDB1, SERPINB5, PLA2G2D, FMNL2, APBB2, ERICH1, ACAA2,
AGAP3, CCDC18, PXMP4, GABARAP, FRYL, TYMP, MORC3, AXIN2, HSD17B11, ARAP1, RAD51AP2, PTPN23, UBL7, KDM6B, TAF7, KCND1, XKR7, REL, ZMYM5, RNU12, MIR3655, ACP2, NPTXR, SMC3, EHF,
PAFAH1B3, PML, LOC100132078, GPR162, BDKRB2, SP1, PC, SLC19A2, IDH1-AS1, FAM99A, RHOXF2B, PCSK2, SNORD26, ZBTB40, DUSP1, AMH, NQO2, GRAMD1C, ZNF563, EPS8, HIF3A, ATP6V1G2-DDX39B, SIPA1, RASGRP2, ZBTB42,
PPP1R7, KRT19, UTP4, BACE2, MYSM1, DRC10, ASMTL, IP6K1, CLEC11A, PTK7, CTDSP2, MMP10, SDR42E1, MYOG, CLDN6, MATN1-AS1, ARMH1, RPL28, ZNF788P, CYP46A1, LAT, AGAP1, ACSS3, LEF1, STK11,
SNAPIN, MTF2, CITED2, SELENOF, AP2M1, HINT2, CAPZA1, NKIRAS1, CITED1, CHRNB4, KIF19, ATP5MC1, MACO1, C4orf33, GGPS1, CTF1, B4GALNT3, YJU2, WFDC3, FOS, R3HDM1, MARCHF3, GPR132, IGF2, CHGA,
SNORA74A, MIR1236, RPS16, CD5, TMEM256-PLSCR3, RDH13, LAT2, CHCHD2, PTPRS, PPP1R13B, DCUN1D3, PLP2, BARX2, TESPA1, MIR4444-1, BCL2L2, SOX9, RALB, SEC31A, DBF4, HSF2, KMT2D, RELL1, OLIG3, C1orf54,
HSPA8, CCR10, DPY19L3, HNRNPUL2-BSCL2, TMEM150A, SBSN, TNNI3, PPP3R1, MMP2, ZSWIM4, GTPBP1, ACTR5, SNORD81, LIPE, SPATC1L, STARD4, PPP6R3, RUNX1, RRP7A, AP4M1, KANK3, TMEM151B, RPS28, MAP4K3, NRGN,
THAP7, IGFBP3, EXOC3, AJM1, MIR17HG, MT1G, SP3, RASSF4, ARHGAP21, P4HA1, CYB561A3, NDUFA6, AKAP1, BIRC6, ACTN1, BRSK1, WFS1, MIR935, MAML1, SIGIRR, CLSTN3, FLII, ITGB4, TRAF3, ABL1,
NPM2, ALKBH7, UGP2, DDIT4, CHI3L1, MIR22HG, WDR62, AASDHPPT, MBOAT2, C11orf68, PKM, LRFN5, NBEAL2, MS4A1, NACC1, TGFBR2, ERBB2, L3MBTL2, ARX, TGIF2, PAK4, H2BC7, AFTPH, STARD5, DSC3,
GRK2, KRT8, SGCA, ACTL6A, ASGR1, INTS4, PADI3, P4HB, RAP1GDS1, ETFB, UBE2S, PCNA, WBP2, CANX, NR1H2, TSPAN13, MRPL14, PBXIP1, MRPL18, POU2F1, GSDMA, SRRM1, TFR2, SEPHS2, XPO1,
NPHP4, PRAG1, ACSM3, C21orf58, EPS15, TOGARAM1, CD79A, LOC100289561, ERI3, TOX4, WBP1, NDUFAF2, PITPNM3, ARHGAP5-AS1, GATA1, ADGRE5, ATP2B1-AS1, ZIC4, CYSRT1, NTAQ1, FGF5, SLC46A3, PGP, GSDMD, FDXR,
TULP2, MIR4453, UQCRQ, STPG1, BZW2, COL7A1, ABCA1, TH, FKBP9P1, GGT7, RCL1, NEDD8-MDP1, SENP8, CNPY4, CFAP221, MCM10, NUCKS1, IGF2BP1, DOCK2, TMEM233, TRAPPC9, RXRA, TMEM97, LCK, LIMK1,
FZD9, LSP1, PHF21A, ADARB1, KCNH8, MKI67, CYP3A5, EML3, MT2A, QSER1, TIMP2, MUC12, INHBB, MIR4665, KMT2A, ARHGAP9, FRMD8, NEK6, SLC13A3, ASPSCR1, ZCCHC2, SCAF4, E2F1, POLE2, SMARCA1,
SLC35B3, NUDT3, CFAP20, ZNF718, IQCH, DHRS2, SERPINE2, MYPOP, ESYT1, PSG1, STX11, APOB, POU6F1, KLLN, SLC22A15, RAP2A, GAST, H3P6, SPRY2, TSSC2, MIR20A, EWSR1, SMOC1, BMAL1, SNHG1,
DENND1C, ZNF787, IL10, HSPA4, PRAME-AS, MRTFB, VLDLR-AS1, SESN3, SNX17, NOP16, EFCAB6, ID1, ADORA2A, H2BC17, BATF3, CD14, CISD1, VPS8, SUFU, LGALS9, MSTO1, RPL15, GGA2, ERCC1, HSPG2,
MCM8, SERPINB13, IKZF5, SCEL, PRR14L, MYL6, TTBK2, SIAH1, ABCA7, G6PC1, RALGAPA2, TRIB1, GYPC, KLHL27, HLA-DMB, MTFR1, LINC00910, MBNL3, LINC00467, ZNF653, TMEM218, TMEM131, GABRE, SEL1L, CORO1A,
KDM4B, FMNL1, VDR, CTSB, CEP164, PMF1-BGLAP, PLOD2, ZNF628, ARMCX3, NFE2, GFRA1, ARAP3, H3C14, RTL10, PLEKHG6, ING1, SS18L1, LINS1, HOXA1, MAB21L1, ABCC6P1, DSG3, KMT5C, MTMR12, ERG28,
SOWAHC, SLPI, SEMA4C, ISG20, SMARCA2, TIPRL, MRPL1, TMEM160, TNFRSF6B, PAQR4, KBTBD3, USP7, PAX6, KRT16, TKTL1, VIM, H1-1, ARL6IP1, ATG5, ANTXR2, SPRED3, PRKAG1, P2RY6, CBLL1, IARS1,
SOCS2, IL2, CARD9, NXF1, MIR497HG, GIPR, MIP, RBM6, VPS16, ZNF100, TSPAN15, ZDHHC19, SOCS1, GRWD1, CARS1, SIGLEC10, TM9SF2, USP25, MCM5, C19orf44, NCOR1, HLA-DQB1, HSPA1B, SNAP29, TPT1,
HCFC1, ZDHHC12, SLC4A1, HAPSTR1, LMNTD2, GAGE12F, IL1A, NOD2, STX4, SHC1, OSBPL3, SCARNA12, MALAT1, FABP5P3, ANKRD16, FAM53C, MPV17L2, CHMP2A, OSBPL10, MIR141, CHRNA7, FCHO1, RUNX3, ABCF2, ORM2,
CEACAM5, BANF1, CCNE1, GZF1, AP1S1, DCAF15, SNORD82, MAP7, EMD, REEP5, MIR5187, SEC63, MAN1B1-DT, POLDIP3, ZNF556, CNTN1, MIS18BP1, CTCFL, RPL32P3, BRD7, HMGB2, MYBBP1A, MIR4258, NFIA, DGKA,
MRPS27, KCNH4, UNC45A, ULBP1, CYP27A1, MATCAP1, FOSL1, TNFSF10, CEP57, DOCK4, ZBTB20, APOC3, WDR74, SNORD59A, PER3, RHOXF2, SRPK2, MAD1L1, LINC01003, DLAT, ALOX5AP, MYEOV, P2RY11, CTDSP1, CDC45,
APLP2, NCOA2, TRIM22, ZNF512, BRK1, LYN, CXCR2P1, CGN, PHF19, FABP1, TPT1-AS1, COL18A1, ZNF280B, PPP3CA-DT, TPM2, XKRX, SRCAP, RAB5B, ADIPOQ, PRDM2, SPRING1, BLCAP, ILF3-DT, KMT5A, HDDC2,
NUMB, FOXP3, STRIP2, LTBP4, CENPT, FRMD6, MRPL34, KRT17, GEMIN7, SPMIP4, PIAS3, ARL6IP6, FXYD1, BRD3, TATDN2, RGN, ANKRD30BL, C22orf39, C9orf163, CASP3, PMEL, METTL17, BICRA, MDGA1, TFAP2A,
LRRC4, KATNBL1, GJB3, QTGAL, RING1, BRD1, PCYT2, OSR2, IKZF1, TMEM198, TNFRSF12A, SLC2A1, MAGEA12, TEF, FKBP8, PCF11, SSX2IP, LILRA2, PROCA1, SCNN1B, ELF1, JARID2, TUT7, MTRFR, LINC01599,
EEIG1, LUZP6, ZBTB26, SAMD4B, AAGAB, HAS2, GTF2E1, SRCIN1, JMJD6, HSP90AB1, RFFL, LRCH4, ARID3B, CCL2, UGDH-AS1, LTB4R, CHLSN, ARPC4-TTLL3, HOXA11, ANKHD1-EIF4EBP3, AZI2, TEN1-CDK3, CYRIB, SERPINA3, GPR15LG,
CTPS1, PCNX1, SLC30A1, CTNNB1, CIB1, MEX3D, NOTUM, RNF5P1, NOL7, MAP3K7, ZWILCH, PSKH1, NAT9, CHST12, METAP1, CDH15, ADAM23, C1orf198, RSPO2, TMEM200C, FBXO24, NCF1B, EPHB3, EPB41L2, PUF60,
CHD4, MMAB, ZNF691, ARHGEF19, ERVW-1, UVRAG, ATP6V1B2, MIR497, ADGRL1, GPC2, MTA1, PGD, ARHGAP27, FNTA, XXYLT1, GJA1, ZMYM4, LASP1, ZBTB16, ZNF211, STEAP1, WIPF2, DOLPP1, MSH5-SAPCD1, PIGQ,
SEPTIN10, TUBA4B, MAOB, CCDC13, LINC01132, LRRC74BNL, GRIN1, MLLT6, DKC1, FAM13B, MIR484, TAL1, LRRC45, SSH3, TBC1D17, RPL27A, PTH2, FBXO28, PDLIM7, EDEM1, ONECUT1, BLMH, FRMD5, NOS3, MIR145,
MSL2, JPH4, LRRC8E, SEZ6L2, COTL1, C10orf143, RGS3, APOBR, STX10, FSD1L, LINC00242, ORC4, CORO1C, FHL3, GPC3, RNPC3, MYL11, PTPN5, SIX5, ADRA1A, RNASE4, EGF, HP1BP3, GMPPA, PALM3,
IMP3, SMAD2, MPRIP, MYH9, MGAT2, SOX12, TANGO2, GALNT7, COQ8B, SEMA7A, SPTBN4, PDZK1IP1, TP73, NOD1, ZMYND19, HDAC6, ARPC2, BET1L, RNF151, HTR7, TBXA2R, AP3M1, ANGEL2, B4GALT5, PRKAB2,
FOXP4, G3BP1, ANP32E, PAXBP1-AS1, ACACB, CYP2R1, NUDCD1, RPS19, FBN1, NUP153, KLF1, C2orf76, HLA-DRB1, MIR4725, BCKDHB, AREG, MKRN3, CREB3L2, ABCC6P2, AQP3, STX1A, IDH3G, DNMT1, TRIM38, SH3PXD2A,
KCNJ11, ARMH3, STXBP5L, ALG12, S100A4, PARS2, MIR365B, KDM4A, SEC24C, OSBPL1A, FCRL5, PWWP2A, CACNA1B, KDELR1, SNORD100, HBZ, CRYZL1, ZSCAN23, SNRPA, MEA1, RPS6KA5, MRPS9, COPZ1, FCHSD1, ARHGEF2,
ANAPC5, CPEB4, P2RY2, LAMA1, ATP6V1G2, USP49, ARHGAP19, ITGA2, DNAJB3P, COMMD6, VASP, RNF224, MTRNR2L1, LRTOMT, LY86, NTRK1, TARS2, CRHR1, GDI2, MIR3132, SETD1A, PSMF1, PER1, GAPDH, GAS2L1,
MAFG, IGSF21, SLC39A5, ZSWIM8-AS1, RANBP1, GREB1, PNKD, KLC4, CHI3L2, KDR, SHPK, PLEKHH2, ROBO3, EDNRB, RELA, GRHL3, GARRE1, CYP19A1, VPS54, ECI2, CASP8AP2, ZNF670-ZNF695, MAN1A2, HNRNPA3, PARD6A,
CSRP1, TBCB, EPHB2, CDIPT, TSN, LOC284865, SNCG, SYT7, ACTMAP, LGALS9B, MIR5047, FNDC5, MIR1281, INAFM1, EPB41L1, DESI1, PIGN, HNRNPH1, HLA-G, DCK, TPP2, MRPL51, ETS1, TRAM2, IL6ST,
DDX59, PRAME, EMILIN2, EXO1, REPS1, DOK3, NAA40, BCDIN3D-AS1, ATOSB, MAP2K1, OPRL1, C3, PCSK4, RCSD1, SMPD1, SYT6, MKNK2, POLR2A, AFG3L1P, NT5DC2, DRC7, UBE2F-SCLY, RAPGEFL1, DNAJB5, HADHB,
TNIP2, EVL, GSDME, ATG9A, ANKRD27, DHX40, RDH10, ICAM2, FZD5, CDK7, MAFF, ZNF689, PITPNM1, VGLL4, TGFB1, NEMP1, CDK15, IRX5, STIP1, UNC93B1, ENPP5, FURIN, ZC3H18, TMEM8B, AHR,
CRELD2, TPST1, BRD3OS, LHCGR, PTK2B, EAPP, APLP1, MMP12, IVL, PFKM, TMEM14B, BTS1, AP1B1, ZFP62, KDF1, MTMR4, FAM86B2, PIAS4, DHDDS, SHISA9, NUDT16L1, CACNA1E, HSD17B12, PSMB3, MYO1C,
B4GALT6, STX5, PPM1A, SLC38A3, NOL3, COMP, RAB40B, PPL, TSPO, CASC3, ITPR1, CAP1, POU3F3, MIR639, H2AC11, APOM, AAK1, UBASH3B, MME, GABPB1, ZFAND2B, MIR26B, KLK3, F2R, PIK3AP1,
CD2, BCL6, CRYBG1, IMMP2L, H2BC5, FLNB, LUC7L2, ZHX3, H4C11, STARD7-AS1, ICE2, ARHGEF9, MIR330, CLCN6, RTKN2, ATM, HEPH, EXD1, PCDH17, HMBS, KCNQ1OT1, VCP, VEZT, PADI1, BLOC1S6,
ENTPD5, WARS1, RAB2B, BABAM1, TMEM219, KLF8, CDKL2, WT1, HOXD12, TICAM1, RABGEF1, GSEC, SETDB1, NUFIP2, NAP1L4, DYNLT2, AGPAT1, UNC13B, ERVK13-1, GORAB, CD19, KANSL1-AS1, GAL3ST2, GPR18, GOT1,
CDC42BPG, BRPF3, CDHR2, DSC1, TNNC1, DNMBP, TYROBP, ITGB1BP1, YY1, KRT75, ANKRD11, MEIOB, SLC39A11, SBK2, AZIN1, CRTAM, SNORD79, CFAP91, EMSY, ZCCHC7, WDR6, PTPN6, SNORA28, RNF31, PDCD4,
GPT2, GADD45B, ACSS2, RBX1, FAM20B, WRN, GPR155, NUP188, CDKL3, DSG2, RNF11, EVI5L, PSMA5, PCGF2, FAM53A, IL3, SERPINI1, JPX, VPS51, HLCS, RNF208, FBXO33, ALDOA, RTL4, PAIP2B,
RIOK1, ZFAND6, REL-DT, TOR4A, BCL7C, TCN2, ODC1, STARD8, GRAP2, NFYC-AS1, RAI14, HMG20A
